GO term: mitochondrial membrane
Species: Saccharomyces cerevisiae S288C
Database: Gene Ontology annotations
Description: Either of the lipid bilayers that surround the mitochondrion and form the mitochondrial envelope.
Identifier: GO:0031966
Parent terms: is a organelle membrane; part of mitochondrial envelope
Child terms with annotated genes: mitochondrial outer membrane (119); mitochondrial inner membrane (354); mitochondrial inner-outer membrane contact site (3)
Aspect: cellular component
Further genes annotated only to more specific terms: 418
Evidence codes: EXP inferred from experiment; IBA biological aspect of ancestor; IDA direct assay; IEA electronic annotation; IMP mutant phenotype

Genes annotated directly (44):
- ATG9 (autophagy protein ATG9): located in, EXP PMID:16787937; EXP PMID:16874040; EXP PMID:17135291; IEA
- COQ2 (4-hydroxybenzoate octaprenyltransferase): located in, IDA PMID:359053
- CSF1 (Csf1p): located in, EXP PMID:35015055; IEA
- COX3 (cytochrome c oxidase subunit 3): located in, IDA PMID:7851399
- HXK2 (hexokinase 2): located in, IMP PMID:31862471
- ATP10 (Atp10p): located in, IDA PMID:2141026
- VPS21 (Rab family GTPase VPS21): located in, EXP PMID:14576278; IEA
- MPC3 (mitochondrial pyruvate carrier): located in, IDA PMID:22628558
- CBP3 (Cbp3p): located in, IDA PMID:11522252; IEA
- PIF1 (DNA helicase PIF1): located in, IDA PMID:20655619
- ATG8 (ubiquitin-like protein ATG8): located in, IDA (exists during cellular response to nitrogen starvation) PMID:30510114; IEA
- CMR2 (Cmr2p): located in, EXP PMID:35766356; IEA
- GET1 (GET complex subunit GET1): located in, EXP PMID:16823961; IEA
- ATP18 (F1F0 ATP synthase subunit i): located in, EXP PMID:16823961; IEA
- BXI1 (Bxi1p): located in, EXP PMID:21673659; IEA
- MCO10 (Mco10p): located in, EXP PMID:16823961; IEA
- SDH2 (succinate dehydrogenase iron-sulfur protein subunit SDH2): is active in, IBA | located in, IDA PMID:1939170
- VPS13 (membrane morphogenesis protein VPS13): located in, IDA PMID:27280386
- CQD2 (Cqd2p): located in, IDA PMID:23781023
- YSP2 (Ysp2p): located in, EXP PMID:16962064; IEA
- FMP27 (Fmp27p): located in, EXP PMID:14576278; EXP PMID:35015055; IEA
- AAG1 (TORC1-signaling effector AAG1): located in, IDA PMID:17194787
- COX12 (cytochrome c oxidase subunit VIb): located in, IDA PMID:7851399
- HOB2 (Hob2p): located in, EXP PMID:35015055; IEA
- SCO2 (putative thioredoxin peroxidase SCO2): located in, IDA PMID:8702795
- NDE1 (NADH-ubiquinone reductase (H(+)-translocating) NDE1): located in, IDA PMID:31668496
- OPI3 (bifunctional phosphatidyl-N-methylethanolamine N-methyltransferase/phosphatidyl-N-dimethylethanolamine N-methyltransferase): located in, EXP PMID:14576278; IEA
- YNL320W (uncharacterized protein): located in, EXP PMID:16823961; IEA
- YCK1 (serine/threonine protein kinase YCK1): located in, EXP PMID:16823961; IEA
- MCP1 (Mcp1p): located in, IDA PMID:23781023; IEA
- GUP1 (O-acyltransferase): located in, EXP PMID:30184078; IEA
- FZO1 (mitofusin): located in, IDA PMID:27044889
- COX1 (cytochrome c oxidase subunit 1): located in, IDA PMID:7851399
- ECM19 (Ecm19p): located in, EXP PMID:16823961; IEA
- CBP4 (Cbp4p): is active in, IBA | located in, IDA PMID:8063753
- RCI37 (Rci37p): located in, EXP PMID:16823961; IEA
- IAI11 (Iai11p): located in, EXP PMID:16823961; IEA
- SDH1 (succinate dehydrogenase flavoprotein subunit SDH1): located in, IDA PMID:1939170
- RTC2 (cationic amino acid transporter): located in, EXP PMID:16823961; IEA
- PGC1 (phosphatidylglycerol phospholipase): located in, EXP PMID:18434318; IEA
- COA1 (Coa1p): located in, IDA PMID:17882260
- FSF1 (Fsf1p): located in, EXP PMID:16823961; EXP PMID:30442778; IEA
- HXT6 (hexose transporter HXT6): located in, IMP PMID:31862471
- COX7 (cytochrome c oxidase subunit VII): located in, IDA PMID:7851399

Genes annotated directly: located in, IEA (45):
- AIM19 (Aim19p)
- AIM26 (Aim26p)
- AIM34 (Aim34p)
- AIM36 (Aim36p)
- AIM39 (Aim39p)
- ALO1 (D-arabinono-1,4-lactone oxidase)
- ATG27 (Atg27p)
- ATG33 (Atg33p)
- ATP20 (F1F0 ATP synthase subunit g)
- ATP8 (F1F0 ATP synthase subunit 8)
- BNA4 (kynurenine 3-monooxygenase)
- COX10 (protoheme IX farnesyltransferase)
- COX14 (Cox14p)
- COX16 (Cox16p)
- FMP10 (Fmp10p)
- FMP25 (Fmp25p)
- FMP30 (N-acetylphosphatidylethanolamine-hydrolyzing phospholipase D)
- FMP33 (Fmp33p)
- FOL1 (trifunctional dihydropteroate synthetase/dihydrohydroxymethylpterin pyrophosphokinase/dihydroneopterin aldolase FOL1)
- GEP7 (Gep7p)
- GNP1 (glutamine permease GNP1)
- GUT2 (glycerol-3-phosphate dehydrogenase)
- HOT13 (Hot13p)
- JID1 (Jid1p)
- LAM1 (Lam1p)
- MDM38 (ribosome-binding protein MDM38)
- MMT1 (Mmt1p)
- MMT2 (Mmt2p)
- MPM1 (Mpm1p)
- MRX4 (Mrx4p)
- MRX9 (Mrx9p)
- NCA2 (Nca2p)
- OLI1 (F0 ATP synthase subunit c)
- PET100 (Pet100p)
- PUT7 (Put7p)
- RCF1 (respiratory supercomplex assembly factor RCF1)
- RCF2 (Rcf2p)
- SPG1 (Spg1p)
- TBS1 (Tbs1p)
- TDA5 (Tda5p)
- THI74 (Thi74p)
- VPS54 (Vps54p)
- VPS73 (putative sugar transporter)
- YER181C (uncharacterized protein)
- YLH47 (Ylh47p)

Genes annotated directly: is active in, IBA (5):
COX2, TAZ1, AIF1, MRS3, MRS4

Complexes and other annotated entities (3):
- Mitochondrial respiratory chain complex IV, COX5A variant: located in, IDA PMID:7851399
- Mitochondrial respiratory chain complex IV, COX5B variant: located in, IDA PMID:7851399
- Mitochondrial pyruvate carrier, respiratory isoform: located in, IDA PMID:22628558
